# lipase activity

Organism: Candida parapsilosis CDC317
Source: Gene Ontology annotations
Aspect: molecular function
Evidence codes: IDA direct assay; IEA electronic annotation; IMP mutant phenotype

Catalysis of the hydrolysis of a lipid.

Genes annotated directly (2):
- CPAR2_802230 (uncharacterized protein): enables, IEA
- LIP2: enables, IDA PMID:11895444; IMP PMID:17853941

Further genes annotated to more specific terms (15):
PLB3, CPAR2_601740, CPAR2_105810, CPAR2_601970, LIP1, SPO1, PLB5, CPAR2_601730, ISC1, PLB51, LIP7, CPAR2_601750, CPAR2_601760, CPAR2_210230, CPAR2_701130

Identifier: GO:0016298
Parent terms: is a hydrolase activity, acting on ester bonds
Child terms with annotated genes: triacylglycerol lipase activity (5); phospholipase activity (11)
